Organism: Mus musculus
Source: Mouse Genome Informatics, Mammalian Phenotype annotations of single-gene genotypes

Genes whose perturbation gives this phenotype (1):
- Ece1 (endothelin converting enzyme 1): Ece1<tm1Reh>/Ece1<tm1Reh> PMID:9449665

Phenotype: temporal bone squamous part hypoplasia
decrease in the number of normal cells in normal arrangement in the temporal bone squamous part, typically resulting in decreased size
Identifier: MP:0030122
Synonyms: hypoplastic squamosal bone; hypoplastic squamous bone; hypoplastic squamous part of temporal bone; hypoplastic squamous temporal bone; hypoplastic temporal squama; squamosal bone hypoplasia
Parent terms: is a small temporal bone squamous part
